microRNA set: negative regulation of voltage-gated potassium channel activity (GO:1903817)
Species: Homo sapiens
Database: miEAA, GO Annotations indirect mature

microRNAs (26):
- hsa-miR-1247-3p
- hsa-miR-144-5p
- hsa-miR-3606-3p
- hsa-miR-3613-3p
- hsa-miR-3689d
- hsa-miR-4282
- hsa-miR-4447
- hsa-miR-4472
- hsa-miR-455-3p
- hsa-miR-513a-3p
- hsa-miR-513c-3p
- hsa-miR-526b-5p
- hsa-miR-578
- hsa-miR-6134
- hsa-miR-6499-3p
- hsa-miR-6516-5p
- hsa-miR-6751-5p
- hsa-miR-6752-5p
- hsa-miR-6799-5p
- hsa-miR-6803-5p
- hsa-miR-6807-5p
- hsa-miR-6835-5p
- hsa-miR-6842-5p
- hsa-miR-6851-5p
- hsa-miR-7110-5p
- hsa-miR-92a-2-5p
